Gene list: Docetaxel
Species: Homo sapiens
Database: Harmonizome dataset DrugBank Drug Targets
Link: http://www.drugbank.ca/drugs/DB01248
Set type: drug
Association: protein-drug associations by manual literature curation
Measurement: association by literature curation

Genes (14):
- ABCC1 (ATP binding cassette subfamily C member 1 (ABCC1 blood group))
- ABCC10 (ATP binding cassette subfamily C member 10)
- ABCC2 (ATP binding cassette subfamily C member 2)
- ABCG2 (ATP binding cassette subfamily G member 2 (JR blood group))
- BCL2 (BCL2 apoptosis regulator)
- CYP1B1 (cytochrome P450 family 1 subfamily B member 1)
- CYP3A7 (cytochrome P450 family 3 subfamily A member 7)
- MAP2 (microtubule associated protein 2)
- MAP4 (microtubule associated protein 4)
- MAPT (microtubule associated protein tau)
- NR1I2 (nuclear receptor subfamily 1 group I member 2)
- SLC22A7 (solute carrier family 22 member 7)
- SLCO1B3 (solute carrier organic anion transporter family member 1B3)
- TUBB1 (tubulin beta 1 class VI)
